Organism: Homo sapiens
Source: Enrichr library Elsevier Pathway Collection
Set type: genes taking part in a curated pathway
Resource: http://www.transgene.ru/disease-pathways/

Genes (16):
TNFRSF1A, HSPB1, CDK5R1, CASP8, TNFSF10, MAPT, TNFRSF10A, CDK5, GRIN2A, FADD, MAP2, TNFRSF10B, GSK3B, CASP3, PPP2CB, TGM2

Gene list: Neurofibrillary Tangle Formation
